Organism: Homo sapiens
Source: Harmonizome dataset TISSUES Text-mining Tissue Protein Expression Evidence Scores
Set type: tissue
Association: protein-tissue associations from automated text-mining of biomedical literature
Measurement: association by text-mining

Genes (57):
SPATS2L, NPS, LGALS4, PPY, PHEX, ITGA2, CCK, CCL15, CNGA1, TIMELESS, CLOCK, GAST, ONECUT3, TREH, PROCR, RAB3B, ELAVL4, NHS, NMU, NSF, GNB1, ELAVL2, TAC1, PICK1, YWHAE,
TH, P4HTM, SGCA, MX2, CLCA4, PLOD1, AVP, CLCA2, GALP, PAM, RAB3A, FBN2, CLCA1, APOD, NPY, SLC5A7, NBPF10, GAL, NDUFAB1, MYBPC1, CYCS, AVPR2, LINC00207, ELAVL3, SCN2A,
AANAT, NPHS2, ELAVL1, GHRH, GAD2, IDH1, MX1

Set: subesophageal ganglion
Nerve centre at the junction of the circumoesophageal connectives and the ventral nerve cord. (BRENDA Tissue and Enzyme Source Ontology, BTO_0001821)
